Organism: Homo sapiens
Source: Gene Ontology annotations
Aspect: biological process
Evidence codes: IEA electronic annotation; TAS traceable author statement

Genes annotated directly (5):
- THRSP (thyroid hormone responsive): involved in, TAS
- CPT1B: involved in, TAS; IEA
- SLC25A20 (solute carrier family 25 member 20): involved in, TAS; IEA
- CPT2: involved in, TAS; IEA
- CPT1A: involved in, TAS

GO term: carnitine shuttle
The transfer of acyl groups to and from acyl-CoA molecules to form O-acylcarnitine, which can exchange across the mitochondrial inner membrane with unacylated carnitine.
Identifier: GO:0006853
Parent terms: is a long-chain fatty acid transport; is a intracellular lipid transport; is a fatty acid transmembrane transport; is a mitochondrial transmembrane transport
